Absence Seizure
Homo sapiens, Enrichr library GeDiPNet 2023

Set type: genes associated with a disease
Resource: http://gedipnet.bicnirrh.res.in/

Genes (20):
CACNA1A CACNA1H CACNA2D2 CHD2 CUX2 DNM1 EFHC1 EPM2A GABRB3 GABRG2 GRIN2A JRK KCNK9 KCNT2 MAPK10 NHLRC1 PCDH19 SCN1A SCN1B SRPX2
